iron-responsive element binding
Pseudomonas aeruginosa PAO1, Gene Ontology annotations

Binding to an iron-responsive element, a regulatory sequence found in the 5'- and 3'-untranslated regions of mRNAs encoding many iron-binding proteins.

Identifier: GO:0030350
Synonyms: IRE binding
Parent terms: is a mRNA binding
Aspect: molecular function
Evidence codes: IBA biological aspect of ancestor

Genes annotated directly (2):
- acnA (aconitate hydratase): enables, IBA
- PA0794 (aconitate hydratase): enables, IBA
